Set: Partial agenesis of corpus callosum
Species: Homo sapiens
Database: Enrichr library DisGeNET
Set type: genes associated with a disease
Resource: https://www.disgenet.org

Genes (15):
MED12 ARID1B CENPE GLI2 GPSM2 L1CAM NFIX DHCR24 NSD1 PDHX SLC25A19 LRP2 KATNB1 AMER1 CRPPA
